Eulemur fulvus fulvus: curated Gene Ontology annotations
Source: UniProt-GOA
Evidence codes: ISS sequence or structural similarity

negative regulation of DNA-templated transcription (biological process, GO:0045892)
- TWIST1 (Twist-related protein 1): involved in, ISS

cytoplasm (cellular component, GO:0005737)
- CRYAA (Alpha-crystallin A chain): located in, ISS

mitochondrial inner membrane (cellular component, GO:0005743)
- COX8A (Cytochrome c oxidase subunit 8A, mitochondrial): located in, ISS
- COX8B (Cytochrome c oxidase subunit 8B, mitochondrial): located in, ISS
- COX8C (Cytochrome c oxidase subunit 8C, mitochondrial): located in, ISS
- COX5A (Cytochrome c oxidase subunit 5A, mitochondrial): located in, ISS

nucleus (cellular component, GO:0005634)
- CRYAA: located in, ISS

plasma membrane (cellular component, GO:0005886)
- MC1R (Melanocyte-stimulating hormone receptor): located in, ISS
